Organism: Candidozyma auris
Source: Gene Ontology annotations
Aspect: biological process
Evidence codes: IEA electronic annotation

Genes annotated directly (3):
- CJI97_003307: acts upstream of or within, IEA
- CJI97_003892: acts upstream of or within, IEA
- CJI97_004530: acts upstream of or within, IEA

Further genes annotated to more specific terms (2):
CJI97_005081, CJI97_001705

GO term: glutathione metabolic process
The chemical reactions and pathways involving glutathione, the tripeptide glutamylcysteinylglycine, which acts as a coenzyme for some enzymes and as an antioxidant in the protection of sulfhydryl groups in enzymes and other proteins; it has a specific role in the reduction of hydrogen peroxide (H2O2) and oxidized ascorbate, and it participates in the gamma-glutamyl cycle.
Identifier: GO:0006749
Synonyms: glutathione metabolism
Parent terms: is a modified amino acid metabolic process; is a sulfur compound metabolic process
Child terms with annotated genes: glutathione biosynthetic process (2)
